Gene set: BL2607 (HDAC1)
Species: Homo sapiens
Database: Harmonizome dataset NURSA Protein Complexes
Set type: protein complex
Association: protein-protein complex associations by identification of protein in complex recovered using IP-MS
Measurement: protein complex by immuno-precipitation followed by mass spectrometry

Genes (272):
DCD, RPL3, PTBP1, EEF1D, FIP1L1, SNRNP40, NHP2, MATR3, H1-3, GCN1, CLASP1, RPL13, RPS13, CAND1, RPS8, RPL29, HNRNPR, PDHB, RPL6, HRNR, CDC5L, RBBP4, LYAR, FLNA, PCBP2,
SPTAN1, SNRNP200, PARP1, DHX16, PCMTD1, RBBP7, POLR1A, PUF60, RFC2, CDSN, TCOF1, TBL3, RPA1, CNOT7, XRCC6, NUMA1, QKI, DDB1, IQGAP1, DHX15, HSPA1B, KNOP1, HSPA5, MTA3, PRKDC,
DKC1, SEPTIN2, HNRNPH2, C12orf43, GATAD2A, NAT10, RBM28, TOP1, DNM1L, IGFBP3, TUBB, HNRNPC, CCT5, H1-10, ALDOA, MTA1, RBM15, EBNA1BP2, RFC1, HCFC1, CLASP2, SUPT16H, SEC24C, TOP1MT, DSP,
MBD3, DIDO1, POLR1E, GEMIN5, MTREX, RPL21, GTF3C5, ACTC1, S100A9, API5, RPLP1, RPL8, ACTL6A, RPL19, TMPO, MYBBP1A, ARHGEF17, PSIP1, HNRNPA1, SIN3A, SUDS3, PDHX, RUVBL2, PRRC2A, MLH1,
RPL35, TPR, RPS9, HSP90AA1, MDC1, NOP2, ALYREF, RIF1, PCBP1, RBMXL1, MBD2, NPM1, DHX9, RPS7, HDAC1, CSTA, TUBA1B, ILF2, WDR82, RPL7, IRF2BP1, PHF21A, RBM25, MSH2, HSPB1,
TRIP13, CALU, HP1BP3, FN1, HMBOX1, HSPA1L, SMARCA4, BRMS1, SEPTIN7, RFC3, SSRP1, PLOD1, CHD3, RCOR1, IMP3, TRIM28, NOP58, PWP2, SPTBN1, RAVER1, RSL1D1, CPSF6, RPS3, RPL7A, TBC1D15,
EIF4A1, CHD5, TUBB2A, BAZ1B, SUGP2, WDR5, TAF9, PDCD11, MKI67, SRP14, GTF3C2, PRPF4, HDAC2, ARID4B, PABPC1, WRNIP1, KIFC1, SMARCC2, MSH6, TUBA1C, SMARCC1, PKD1, EXOSC8, SIN3B, HNRNPU,
SEPTIN9, DDX21, EEF1A2, DSG1, HSPA8, PRPF19, DDX50, ARID4A, NUCLEOLIN, RPL10A, FASN, DLAT, SF3B1, HSPA2, TUBB7P, MTA2, SYNCRIP, TUBB6, RFC5, DNAJA1, BABAM2, SEC24A, FBL, SQSTM1, HSP90AB1,
RPL18, EXOSC9, EPRS1, LMNA, SEC23B, TOP2A, PRPF8, TUBA3E, RPS27A, RFC4, GATAD2B, SF3A3, WDR36, H2BC10, RPL14, KHDRBS1, AHCTF1, RUVBL1, DDX17, TOP2B, ANLN, PFKP, HSPA9, HSPA6, CCT4,
EEF1A1, RBM39, TUBB4B, SNRPA1, ARID2, POLDIP3, CHD4, EXOSC10, SEC23A, MYH9, VIM, HMG20B, RRP1, RPS3A, RPLP0, SEC24B, RPS4Y1, SCAF11, EXD2, SEC24D, RRBP1, DDX39A, TAF10, SEC16A, KDM1A,
TARDBP, POLR1G, CCT3, CIT, WTAP, EXOSC1, DDX5, HNRNPM, HNRNPK, U2AF1, CCT7, RPL11, TP53BP1, RPL4, SF3B3, LGALS3, NOP56, ATM, CNOT1, DDX52, ACTB, GTF2I
